popliteal pterygium syndrome
Homo sapiens, Rat Genome Database disease ontology annotations

A syndrome characterized by abnormal development of the face, skin and genitals. Clinical expressions of the disease include cleft lip, with or without cleft palate, contractures of the lower extremities, abnormal external genitalia, syndactyly of fingers and/or toes, and a pyramidal skin fold over the hallux nail. It has material basis in mutations in the IRF6 gene on chromosome 1.

Identifier: DOID:0060055
Synonyms: cleft lip-palate, paramedian mucous cysts of the lower lip, popliteal pterygium, digital and genital anomalies; facio-genito-popliteal syndrome; faciogenitopopliteal syndrome; popliteal web syndrome; PPS
Parent terms: is a autosomal dominant disease; is a syndactyly; is a cleft palate; is a Urogenital Abnormalities; is a Lower Extremity Deformities, Congenital; is a Eye Abnormalities; is a cleft lip
Child terms with annotated genes: Bartsocas-Papas Syndrome 1 (1); Bartsocas-Papas Syndrome 2 (1)
Evidence codes: EXP inferred from experiment; IAGP association of genotype and phenotype; ISS sequence or structural similarity

Genes annotated directly (2):
- RIPK4 (receptor interacting serine/threonine kinase 4): ISS from MouseDO
- IRF6 (interferon regulatory factor 6): EXP from CTD; IAGP from ClinVar; IAGP from OMIM; 12 more

Further genes annotated to more specific terms (1):
- CHUK (component of inhibitor of nuclear factor kappa B kinase complex)
